Set: regulation of dendrite morphogenesis (GO:0048814)
Species: Caenorhabditis elegans
Database: WormEnrichr library Coexpression Predicted GO Biological Process 2018
Set type: genes predicted for the term from their co-expression with genes already linked to it

Genes (161):
acy-1, acy-3, aex-3, afd-1, agef-1, ajm-1, alg-1, apa-2, apl-1, atgp-1, B0198.3, blmp-1, bug-1, cbp-1, cdh-3, cfi-1, che-2, che-3, clec-78, col-76, cpna-5, crb-1, cst-2, daf-19, daf-8,
ddr-1, deb-1, dep-1, dlg-1, dre-1, dys-1, egl-10, egl-15, egl-19, egl-30, egl-44, egl-46, egl-8, emb-9, epg-5, epi-1, eps-8, exc-5, exc-7, F10G7.10, F14B4.1, F43B10.1, F47G4.4, F54D1.6, fmi-1,
frm-1, frm-2, fut-8, gbf-1, gck-4, gid-2, gon-1, hbl-1, hecd-1, hgap-2, hif-1, hlb-1, ikb-1, jac-1, jmjd-3.1, jnk-1, jph-1, kcc-2, kin-29, klc-2, lad-2, lam-2, ldb-1, let-2, let-526,
let-805, lin-14, lin-17, lin-2, lin-59, lrch-1, lrk-1, lrp-1, lrp-2, madd-2, magi-1, mapk-15, mca-3, mig-10, mig-6, mlk-1, mrp-1, nab-1, nhr-3, nid-1, pac-1, pad-1, par-1, pat-2, pezo-1,
plc-1, plx-1, plx-2, ptp-3, R09E10.5, rbc-1, rig-6, rin-1, rpm-1, rrc-1, sax-3, sdpn-1, sel-2, set-16, shn-1, slo-1, sma-1, sma-9, snf-1, spc-1, ssl-1, sup-37, syd-1, syd-2, syg-1,
syg-2, T04B8.5, tax-6, tbc-17, ten-1, tln-1, toca-1, tpa-1, ttx-1, tub-2, uig-1, unc-112, unc-115, unc-13, unc-14, unc-16, unc-2, unc-33, unc-36, unc-44, unc-5, unc-53, unc-68, unc-70, unc-73,
unc-79, unc-82, unc-83, uso-1, vab-1, vab-10, vab-19, vab-3, zag-1, zfh-2, zoo-1
